# mitochondrial ADP transmembrane transport

Organism: Gallus gallus
Source: Gene Ontology annotations
Aspect: biological process
Evidence codes: IEA electronic annotation

The process in which ADP is transported across a mitochondrial membrane, into or out of the mitochondrion.

Genes annotated directly: involved in, IEA (4):
- SLC25A4 (solute carrier family 25 member 4)
- SLC25A5 (solute carrier family 25 member 5)
- A0A8V0YYX9
- SLC25A6 (solute carrier family 25 member 6)

Identifier: GO:0140021
Parent terms: is a ADP transport; is a purine-containing compound transmembrane transport; is a nucleotide transmembrane transport
